# PD137332

Organism: Homo sapiens
Source: Probes & Drugs

Targets (4):
- FGFR4 (fibroblast growth factor receptor 4): covalent
- FGFR1 (fibroblast growth factor receptor 1): covalent; biochemical pActivity 6.7
- FGFR2 (fibroblast growth factor receptor 2): covalent; biochemical pActivity 6.38
- FGFR3 (fibroblast growth factor receptor 3): covalent
